Organism: Homo sapiens
Source: miEAA, miRPathDB GO Biological process mature

microRNAs (2):
- hsa-miR-214-3p
- hsa-miR-34a-5p

microRNA set: positive regulation of protein homooligomerization
